Organism: Homo sapiens
Source: KEA3, STRING library
Content: functional partners from STRING

Associated proteins (250):
AADAT, ACSS2, AKT1, ANXA4, APEX2, APH1B, AQP2, AQP4, AQP8, ARL1, ATP1A1, ATP2B3, ATP6V1B1, ATP6V1C1, ATP6V1C2, AVP, BEX1, BEX2, BSND, BSPRY, CA14, CAB39, CASP3, CFTR, CIB2,
CKAP4, CLCN3, CLCNKA, CLCNKB, CLDN16, CLDN19, CLDN7, CNTNAP4, COPB1, CORIN, CUL3, CUL4B, CYLC1, CYP4V2, DDB1, DGKK, DHDDS, DHRS9, DISC1, DNM3, DOCK5, DUSP13B, DVL1, DVL2, DVL3,
EFHC1, EGR4, EHBP1, EIF6, ELMO1, ELMO2, EPB41L1, EPHA10, ESS2, FAM120A, FAM120C, FGD1, FGD3, FMO1, FMR1, FRMPD4, FZD1, FZD10, FZD2, FZD3, FZD4, FZD5, FZD6, FZD7, FZD8,
FZD9, GABRA1, GABRE, GABRR3, GAK, GATA1, GATA2, GATA3, GATA4, GATA5, GATA6, GLRA1, GLRA2, GLRA3, GLRA4, GPHN, GPR39, GPRASP2, GRIK1, GRM1, GUCA2A, HECTD1, HMSD, IDH3G, IDNK,
IFFO1, ITM2C, ITSN1, JUN, KARS1, KASH5, KCNJ1, KCNJ10, KCNJ16, KCNJ3, KCNJ8, KCNMA1, KIF1A, KIF1B, KIF26B, KLHL2, KLHL3, KLHL31, KNDC1, LARS1, LBX1, LHX6, LHX8, LINGO1, LPXN,
LRRN3, LRSAM1, MAGI3, MARCHF7, MARCHF9, MBP, MGAT5B, MRFAP1, MTERF1, NEDD4L, NEK11, NETO2, NF1, NRIP3, OGDH, OSR1, OXSR1, PCDH19, PDSS1, PDSS2, PDZD4, PHF8, PI4K2B, PIK3C3, PKD2L2,
POLR1G, PPP1R3F, PTGER2, PTH, PTPN4, PTPRZ1, PVALB, RACK1, RASGRP3, RBFOX1, REN, RERG, RHOBTB1, RHOBTB2, RPS27A, RRM1, SCNN1A, SCNN1B, SCNN1D, SCNN1G, SEPHS1, SETD5, SFRP1, SFRP2, SGK1,
SH2B2, SLC10A3, SLC12A1, SLC12A2, SLC12A3, SLC12A4, SLC12A5, SLC12A6, SLC12A7, SLC12A8, SLC12A9, SLC26A1, SLC26A10P, SLC26A11, SLC26A4, SLC26A9, SLC4A8, SLC7A3, SLC9A1, SLC9A3, SLC9A6, SLC9A7, SLITRK2, SOD3, SRMS,
SRXN1, STK24, STK39, STRADA, STRADB, STYK1, SYT10, SYT2, SYT6, SYT9, TEX14, TJP1, TMEM61, TRAPPC3, TRIB1, TRIP12, TRIP4, TRPC1, TRPC3, TRPC4, TRPC5, TRPC6, TRPM6, TRPS1, TRPV4,
TRPV5, TRPV6, TSC1, TSC22D2, TSC22D4, TSEN2, TSPAN7, TXN2, UBA52, UBB, UBC, UBE2K, UBE2S, UBE3A, UEVLD, VAMP2, VCL, VPS25, WDR31, WNK1, WNK2, WNK4, ZGLP1, ZMYM6, ZNRF4

Kinase: WNK3 (WNK lysine deficient protein kinase 3)
